PD182860
Homo sapiens, Probes & Drugs

Targets (5):
- ADRA2A (adrenoceptor alpha 2A): biochemical pActivity 5.28
- ADRA2B (adrenoceptor alpha 2B): biochemical pActivity 5.28
- ADRA2C (adrenoceptor alpha 2C): biochemical pActivity 5.28
- HTR2A (5-hydroxytryptamine receptor 2A): biochemical pActivity 5.76
- HTR2C (5-hydroxytryptamine receptor 2C): biochemical pActivity 5.92
